SCRT2 (scratch family transcriptional repressor 2)
Homo sapiens, ChEA3, GTEx co-expression library

Content: the 300 genes whose expression follows the factor's most closely across GTEx samples

Co-expressed genes (300):
TMEM151B, SRRM4, KCNC1, CACNG2, KCNK9, CDH22, SLC6A7, ABCG4, TMEM145, KIAA0513, SYNGR1, ADAM11, GABRD, NPTX1, GALNT9, CA10, FGF17, DIRAS2, ATP2B2, SH3GL2, STXBP1, SLC8A2, AMER3, IGLON5, HTR5A,
SPTBN4, CLVS2, SLC12A5, GRM1, CAMKK2, MMP24, TMEM132E, SRRM3, STX1B, TMEM178A, SRGAP3, PAK5, NEUROD2, ADAM22, IGSF21, PPFIA4, ZFYVE28, RBFOX3, NRXN2, GRIA4, ENO2, CACNA1A, TRIM9, STXBP5L, BARHL2,
RASGRF1, KCNAB3, PAX6, IQSEC3, ZIC3, MYT1, SYT2, RTN4R, PRRT2, RHBDL1, DISP2, MAST1, BSN, GPR137C, ZIC5, CDH18, CRTAM, ZIC2, KCTD2, EN2, CNPY1, MIR124-1HG, SCN2A, MDGA1, GABRB2,
KCNT1, TRIM67, VSX1, ELAVL3, TUBB4A, LZTS3, TMEM266, TFAP2E, CPNE9, YPEL4, GPR162, MAPK8IP3, STRC, UNCX, KCNA1, ATP6V1G2, AKAIN1, SLC35F4, ALS2, DGCR5, CKMT1B, XKR7, MICAL2, KLC2, LINC02552,
ADD2, RIT2, SNAP25, CDH10, KCND2, CLSTN1, OPCML, RNF112, UNC5A, GNG13, PRR35, PTPRR, CHN2, CCDC177, UBAP1L, SHF, LINC02054, CRTC1, MCF2L, DNM1, SV2B, BARHL1, GOLGA7B, GRIN2C, MADD,
CCDC175, FAM131C, MTCL1, GRIK2, SBK1, TIAM1, FAM131B, MAGEE2, VPS53, TRIM46, PKD1, PPM1H, ZIC4, RGS11, PCDHGC4, CAMK4, GABRA6, HPCAL1, NMNAT2, SAMD14, ZNF382, FSTL5, TRIM3, UNC80, NEUROD1,
WSCD2, KCNJ3, SNAP91, PCLO, ZBTB18, TMC2, PLK5, GABRA1, APBA2, NDRG4, PCDHA5, B4GALNT1, RIMS1, SHISA8, NDRG3, OIP5-AS1, AP3B2, ETV1, CACNA1B, SKOR1, RAB15, MEGF11, FBXO44, PPIP5K1, FAM241B,
NRXN3, BRICD5, CNKSR2, CALN1, CADM3, PSD3, CARMIL3, CBLN1, LINC00304, CLSTN3, SPOCK2, KRTAP5-AS1, PCDHA8, KCNA2, RAB26, GRM4, SYT4, CELSR3, TLX3, ATP2B3, PRKCZ-AS1, APBB1, DAB2IP, ANK3, MTCL2,
KLC1, BEND6, KCNJ9, SPTAN1, L1CAM, ACTL6B, ADGRL1, ADCY1, RASGEF1C, LINC02693, TRPM3, PPP2R5B, GRIPAP1, PDZD7, KIAA0087, TNFRSF25, ACAP3, CBLN3, GPR158, AAK1, PVALEF, CPLX2, NREP, CCNP, RTN1,
RAB37, PVALB, KCTD8, FGF9, BRSK2, KCNK1, ZIC1, ARHGEF33, C14orf132, VWC2, ARK2C, HECTD4, SYT3, NOS1AP, EIF4E1B, GPR83, PURG, NPFFR1, PRKCZ, ZNF521, NDUFA6-DT, HTR5A-AS1, IGDCC3, MAPK8IP2, SCN2B,
PISD, NTM, PRRT1, KLHL3, OR1F1, SNCB, POLR3F, FAT2, TMEM229B, CACNB4, SLC35F3, PCNX2, C20orf204, CNTNAP1, PANX2, OTX2, MAP3K9, PWAR6, RPH3A, BEGAIN, FGF3, PLEKHD1, PHYHIP, CERS5, TBC1D24,
ZP2, DNM3, GLCE, KCNH1, CAMK2B, ZNF30, PRR36, AJM1, CACNA1G, RIPPLY2, LCN8, PHEX-AS1, KCTD6, SYT12, ZNF702P, SLC1A6, SCAMP5, GAS7, VAX2, GRAMD1B, STMN2, SV2A, GALNT13, CHD7, PTPN4
